Organism: Homo sapiens
Source: Harmonizome dataset HMDB Metabolites of Enzymes
Set type: metabolite
Association: protein-metabolite associations by manual literature curation
Measurement: association by literature curation

Genes (34):
- APOA1 (apolipoprotein A1)
- APOA4 (apolipoprotein A4)
- APOA5 (apolipoprotein A5)
- APOB (apolipoprotein B)
- APOC3 (apolipoprotein C3)
- APOE (apolipoprotein E)
- CD36 (CD36 molecule (CD36 blood group))
- CEL (carboxyl ester lipase)
- CES1 (carboxylesterase 1)
- CETP (cholesteryl ester transfer protein)
- CPT1A (carnitine palmitoyltransferase 1A)
- CPT1B (carnitine palmitoyltransferase 1B)
- CPT2 (carnitine palmitoyltransferase 2)
- DGAT1 (diacylglycerol O-acyltransferase 1)
- DGAT2 (diacylglycerol O-acyltransferase 2)
- LIPA (lipase A, lysosomal acid type)
- LIPC (lipase C, hepatic type)
- LIPE (lipase E, hormone sensitive type)
- LIPF (lipase F, gastric type)
- LIPG (lipase G, endothelial type)
- LPL (lipoprotein lipase)
- MGLL (monoglyceride lipase)
- MOGAT1 (monoacylglycerol O-acyltransferase 1)
- MOGAT2 (monoacylglycerol O-acyltransferase 2)
- MOGAT3 (monoacylglycerol O-acyltransferase 3)
- MTTP (microsomal triglyceride transfer protein)
- P4HB (prolyl 4-hydroxylase subunit beta)
- PLB1 (phospholipase B1)
- PNLIP (pancreatic lipase)
- PNLIPRP1 (pancreatic lipase related protein 1)
- PNLIPRP2 (pancreatic lipase related protein 2 (gene/pseudogene))
- PNPLA3 (patatin like domain 3, 1-acylglycerol-3-phosphate O-acyltransferase)
- PNPLA4 (patatin like domain 4, phospholipase and triacylglycerol lipase)
- SLC27A1 (solute carrier family 27 member 1)

Set: TG(20:2n6/20:3n6/22:5(7Z,10Z,13Z,16Z,19Z))
Link: http://www.hmdb.ca/metabolites/HMDB53508
